Organism: Mus musculus
Source: MSigDB 2026.2.Mm, Mammalian Phenotype Ontology

Members (31):
- Actn2 (actinin alpha 2)
- Arid2 (AT-rich interaction domain 2)
- Bmp10 (bone morphogenetic protein 10)
- Calcrl (calcitonin receptor-like)
- Casz1 (castor zinc finger 1)
- Chd7 (chromodomain helicase DNA binding protein 7)
- Fam120b (family with sequence similarity 120, member B)
- Fendrr (Foxf1 adjacent non-coding developmental regulatory RNA)
- Fgf16 (fibroblast growth factor 16)
- Fgf9 (fibroblast growth factor 9)
- Foxm1 (forkhead box M1)
- Gas2l3 (growth arrest-specific 2 like 3)
- Gata4 (GATA binding protein 4)
- Gng5 (G protein subunit gamma 5)
- Gys1 (glycogen synthase 1, muscle)
- Hspb7 (heat shock protein family B (small) member 7)
- Htr2b (5-hydroxytryptamine (serotonin) receptor 2B)
- Kras (Kras proto-oncogene, GTPase)
- Mycn (Mycn proto-oncogene, bHLH transcription factor)
- Myh10 (myosin, heavy polypeptide 10, non-muscle)
- Naca (nascent polypeptide-associated complex alpha polypeptide)
- Ncoa6 (nuclear receptor coactivator 6)
- Nfat5 (nuclear factor of activated T cells 5)
- Rbpj (recombination signal binding protein for immunoglobulin kappa J region)
- Smarcd3 (SWI/SNF related BAF chromatin remodeling complex subunit D3)
- Sptbn1 (spectrin beta, non-erythrocytic 1)
- Srsf5 (serine and arginine-rich splicing factor 5)
- Tbx20 (T-box 20)
- Tgfbr3 (transforming growth factor, beta receptor III)
- Txnrd2 (thioredoxin reductase 2)
- Ywhae (tyrosine 3-monooxygenase/tryptophan 5-monooxygenase activation protein, epsilon polypeptide)

Gene list: MP_DECREASED_FETAL_CARDIOMYOCYTE_PROLIFERATION
reduced ability of the differentiating cardiac muscle cell population to undergo expansion by cell division
Exact source: MP:0011395
